# ZKSCAN5 (zinc finger with KRAB and SCAN domains 5)

Organism: Homo sapiens
Source: ChEA3 tissue library, prostate
Content: genes co-expressed with the factor in samples of this tissue

Co-expressed genes (300):
BLOC1S5, MISO1, TAF1L, RPF1, LRIF1, KLHL35, GEMIN2, NANP, ZNF530, TMEM210, INIP, WDR3, HAUS8, DSTNP2, ZMYM1, THAP5, PRDX3P2, PNPLA1, RP5-994D16.12, STIL, SIKE1, NABP2, COA7, SASS6, ZNF786,
TMEM209, SNTG1, RPS26P15, CDC7, DDX11L1, SLC9B1, HENMT1, ZNF695, TRIM59, MRPS17, SDE2, RNF8, RP11-446E24.4, CEP19, BSND, A3GALT2, RP4-713B5.2, GEMIN8P4, CAGE1, ACTG1P20, RP4-803A2.2, ZNF215, NOC2LP2, RP11-426L16.10, DLGAP3,
VPS33A, TUBD1, PAX4, UBE2V2P3, ZNF425, DCLRE1B, SAMD15, ZNF18, TTBK1, DNAI3, AIRIM, TBCCD1, RP5-994D16.11, RP11-4K3__A.3, FRRS1, FBXO45, MRPS33, RP5-1155K23.4, AL445183.1, C1orf216, RP11-335E14.1, MPL, RP4-657E11.10, ZSCAN20, OR6K1P,
CENPS, FBXO43, PGAM1P11, UNC45B, QRSL1, RP4-641G12.3, LRRC40, WDR47, MAPDA, CYP21A1P, DPF1, NPAP1P2, TYW3, RPS26P6, AK7, RP1-125I3.4, DR1, IFT56, RTCA, MSH4, BTBD6P1, RP4-730K3.3, RP11-487E1.2, RP4-665N4.4, B3GALT6,
PPP1R8, RP3-476K8.4, NAP1L4P1, PANK1, DTWD2, RPL7P8, ZFP69B, ANKRD13C, GPAM, EPHX4, ELMOD1, DYNLT5, ATG4C, KLHL27, CLCN3P1, RP11-231P20.5, MYBPC3, CEP76, CFAP263, GTPBP10, CENPL, CIMAP2, CD300LD, RPEP3, CPSF2,
TLL2, RP1-134O19.3, RP11-475E11.9, RP11-496H15.2, CIMIP5, RP11-1348G14.1, YTHDF2, AKNAD1, RP11-5P18.1, GAPDHP33, TDRKH, ELAVL4, CFAP418, DUS4L, CPLX4, MRPS22, INSL3, GPATCH11, BHMT, FNDC7, DPH5, FPGT, DNAAF6, HSD3B2, OTUD6A,
KCTD21, RP4-654C18.1, MTPN, PRDM14, GJD4, KRT18P57, UBIAD1, RP5-882O7.1, RP11-132G19.3, DENND10, ISG20L2, IL6R, TSEN15P2, CFAP20DC, LRRC10, SEC22A, VDAC2P3, SPRTN, RP11-182I10.1, IRGM, SUPV3L1, IARS2P1, GSDMA, CARM1LP, SFMBT1,
CENPI, GPR83, TFR2, SMPDL3B, FAM86C2P, RP5-859M6.1, LIN54, RP11-163G10.2, RP11-313J2.1, GTF2E1, PSMC2, CEP41, ELP4, GPATCH3, ANKRD55, RASGRP4, XKR8, RP11-184I16.3, MMACHC, HSPE1P10, KTI12, HSD3BP5, MIX23, RP4-591B8.2, SF3A3,
TBL2, LZIC, APOC1P1, RP11-293K19.1, RP11-201O14.1, UBE3C, HUS1, ZNF584, TACO1, FTH1P22, STEEP1, AC005752.10, SLC2A14, SLC2A3P2, ZBTB11, NRAS, CELA2B, SGO2, EIF5AP2, ZNF736P9Y, RPS15AP6, MKRN3, ZIM3, DNAJC22, UBE2J2,
AGGF1, HDAC1, RP1-39G22.4, RP11-2I17.1, LRRC47, CLPB, FAM178B, HBS1L, IGHVII-28-2, USP1, TERB2, EID2B, BCAS2, MECR, TBC1D31, SMIM12, UTS2, TMA16P2, TSNAX, MAP3K15, POT1, PUSL1, ZNF669, AC012454.4, ZP3,
CDCP2, RP11-460I13.6, NBPF4, GTF2IRD2P1, RP11-722G7.1, TPI1P2, NADK, C1orf50, RIMKLA, NDE1P2, DBT, DNAJC6, MT1XP1, UTP11, PIK3CD, FAF1, RPUSD2, MRPL57, TTF2, ZNF346, ZNF468, HSPE1P27, PARS2, CCDC163, DNAJC14,
SSX2IP, RP11-544O24.2, TAS1R1, XTBD1, RP11-201O14.2, PUS3, DOCK8-AS1, AMY1A, TMEM221, AMY1B, RFX5, ZBTB3, METTL6, L1TD1, RIPPLY3, FCRL2, NDC1, CYB561D1, RBBP5, HECTD3, G2E3, PIGK, SMG8, CINP, SLC35D4
